Organism: Dictyostelium discoideum
Source: Gene Ontology annotations
Aspect: molecular function
Evidence codes: IBA biological aspect of ancestor; IEA electronic annotation

Genes annotated directly (3):
- dpp3-1 (dipeptidyl-peptidase III): enables, IEA
- dpp3-2 (dipeptidyl-peptidase III): enables, IEA
- metap2 (methionine aminopeptidase 2): enables, IBA

Further genes annotated to more specific terms (14):
- DDB_G0273419 (hypothetical protein)
- DDB_G0273539 (hypothetical protein)
- DDB_G0285823 (peptidase M28 domain-containing protein)
- DDB_G0288963 (peptidase M14 family protein)
- dnpep (aspartyl aminopeptidase)
- lap (leucine aminopeptidase)
- lkhA (leukotriene A4 hydrolase)
- map1d (methionine aminopeptidase)
- metap1 (methionine aminopeptidase 1)
- pepD (peptidase D)
- psaA (puromycin-sensitive aminopeptidase-like protein)
- psaB (puromycin-sensitive aminopeptidase-like protein)
- xpnpep1 (Xaa-Pro aminopeptidase 1)
- xpnpep3 (Xaa-Pro aminopeptidase 3)

GO term: metalloexopeptidase activity
Catalysis of the hydrolysis of a peptide bond not more than three residues from the N- or C-terminus of a polypeptide chain by a mechanism in which water acts as a nucleophile, one or two metal ions hold the water molecule in place, and charged amino acid side chains are ligands for the metal ions.
Identifier: GO:0008235
Parent terms: is a metallopeptidase activity; is a exopeptidase activity
Child terms with annotated genes: metallocarboxypeptidase activity (1); metalloaminopeptidase activity (13); metallodipeptidase activity (1)
